Organism: Homo sapiens
Source: Harmonizome dataset MW Enzyme Metabolite Associations
Set type: metabolite
Association: protein-metabolite associations from low-throughput or high-throughput metabolomics studies
Measurement: association by data aggregation

Genes (16):
UGT2A2, UGT1A10, BLVRB, UGT1A9, UGT2B15, UGT2B4, UGT2B7, UGT2B10, BLVRA, UGT2A1, UGT2B28, UGT1A7, UGT2B17, UGT1A8, UGT1A6, UGT1A4

Set: Bilirubin
A member of the class of biladienes that is a linear tetrapyrrole, product of heme degradation. It is produced in the reticuloendothelial system by the reduction of biliverdin and transported to the liver as a complex with serum albumin. (Chemical Entities of Biological Interest Ontology, CHEBI_16990)
Link: https://www.kegg.jp/entry/C00486
